nuclear membrane organization
Rattus norvegicus, Gene Ontology annotations

A process that is carried out at the cellular level which results in the assembly, arrangement of constituent parts, or disassembly of the nuclear inner or outer membrane.

Identifier: GO:0071763
Synonyms: nuclear membrane organisation
Parent terms: is a membrane organization; part of nuclear envelope organization
Child terms with annotated genes: nuclear fragmentation involved in apoptotic nuclear change (1); nuclear membrane reassembly (21); nuclear membrane disassembly (7); nuclear inner membrane organization (1); mitotic nuclear membrane organization (5)
Aspect: biological process
Evidence codes: IBA biological aspect of ancestor; IEA electronic annotation; ISO sequence orthology; ISS sequence or structural similarity

Genes annotated directly (6):
- Tor1b (torsin family 1, member B): acts upstream of or within, ISO
- Tor1aip1 (torsin 1A interacting protein 1): acts upstream of or within, ISO | involved in, IBA
- Nemp1 (nuclear envelope integral membrane protein 1): involved in, IEA; ISO
- Tmem43 (transmembrane protein 43): acts upstream of or within, ISO | involved in, IBA
- Emd (emerin): involved in, ISO
- Tor1a (torsin family 1, member A): acts upstream of or within, ISO | involved in, ISS; IBA

Further genes annotated to more specific terms (29):
Chmp7, Brox, Ndel1, Dctn1, Banf1, Atr, Chmp4b, Reep3, Chmp6, Padi4, Chmp3, Cdk1, Chmp5, Ankle2, Tmpo, Akap8l, Chmp2a, Tardbp, Chmp4c, Lemd3, Pafah1b1, Chmp1a, Spast, Ube2m, Chmp1b,
Chmp2b, Chmp4bl1, Gper1, Reep4
